Organism: Homo sapiens
Source: Harmonizome dataset ENCODE Transcription Factor Targets (part 3 of 4)
Set type: transcription factor
Association: target gene-transcription factor associations by binding of transcription factor near transcription start site of gene
Measurement: transcription factor DNA-binding by ChIP-seq

Genes, continued:
HMGA2, HMGB1, HMGB2, HMGB3, HMGB3P1, HMGCL, HMGCLL1, HMGCR, HMGCS1, HMGN1, HMGN2, HMGN2P46, HMGN3, HMGN4, HMGN5, HMGXB3, HMGXB4, HMMR, HMOX1, HMOX2, HMX1, HMX3, HNF1B, HNF4G, HNRNPA0,
HNRNPA1, HNRNPA1L2, HNRNPA1P10, HNRNPA2B1, HNRNPA3, HNRNPAB, HNRNPC, HNRNPD, HNRNPDL, HNRNPF, HNRNPH1, HNRNPH2, HNRNPH3, HNRNPK, HNRNPL, HNRNPLL, HNRNPM, HNRNPR, HNRNPU, HNRNPUL1, HNRNPUL2, HNRNPUL2-BSCL2, HOATZ, HOGA1, HOMER1,
HOMER3, HOMEZ, HOOK1, HOOK2, HOOK3, HOPX, HOTAIRM1, HOTTIP, HOXA1, HOXA10, HOXA10-HOXA9, HOXA11, HOXA11-AS, HOXA13, HOXA4, HOXA5, HOXA9, HOXB2, HOXB3, HOXB4, HOXB7, HOXB8, HOXC10, HOXC13, HOXC4,
HOXC5, HOXC6, HOXC9, HOXD10, HOXD12, HOXD13, HOXD8, HP, HP1BP3, HPCA, HPCAL1, HPCAL4, HPD, HPDL, HPF1, HPGD, HPGDS, HPN, HPR, HPRT1, HPS1, HPS3, HPS4, HPS5, HPS6,
HPSE, HPSE2, HPVC1, HPX, HPYR1, HR, HRAS, HRC, HRCT1, HRG, HRH1, HRH2, HRH3, HRK, HROB, HS1BP3, HS2ST1, HS3ST1, HS3ST2, HS3ST3A1, HS3ST3B1, HS3ST4, HS3ST6, HS6ST1, HS6ST2,
HS6ST3, HSBP1, HSCB, HSD11B1L, HSD11B2, HSD17B1, HSD17B10, HSD17B11, HSD17B12, HSD17B14, HSD17B2, HSD17B4, HSD17B7, HSD3B1, HSD3B2, HSD3B7, HSD3BP4, HSD52, HSDL1, HSDL2, HSF1, HSF2, HSF2BP, HSF4, HSP90AA1,
HSP90AB1, HSP90AB2P, HSP90B1, HSPA12A, HSPA12B, HSPA13, HSPA14, HSPA1L, HSPA2, HSPA4, HSPA4L, HSPA5, HSPA6, HSPA8, HSPA9, HSPB1, HSPB2, HSPB2-C11orf52, HSPB3, HSPB6, HSPB7, HSPB8, HSPB9, HSPBAP1, HSPBP1,
HSPD1, HSPE1, HSPE1-MOB4, HSPG2, HSPH1, HTATIP2, HTATSF1, HTR1A, HTR1B, HTR1D, HTR2C, HTR3A, HTR5A, HTR7, HTR7P1, HTRA2, HTT, HTT-AS, HUNK, HUS1, HUWE1, HVCN1, HYAL2, HYAL3, HYAL6P,
HYCC1, HYCC2, HYDIN, HYI, HYKK, HYMAI, HYOU1, HYPK, IAH1, IARS1, IARS2, IBA57, IBTK, ICA1, ICA1L, ICAM1, ICAM4, ICAM5, ICE1, ICE2, ICMT, ICOSLG, ID1, ID2, ID2B,
ID4, IDE, IDH1, IDH2, IDH3A, IDH3B, IDH3G, IDI1, IDI2-AS1, IDNK, IDO1, IDS, IDUA, IER2, IER3, IER3IP1, IER5, IER5L, IFFO1, IFFO2, IFI16, IFI27L1, IFI27L2, IFI30, IFI35,
IFI6, IFIH1, IFIT1, IFIT3, IFIT5, IFITM1, IFITM2, IFITM3, IFITM5, IFNAR1, IFNAR2, IFNGR1, IFNGR2, IFNLR1, IFRD1, IFRD2, IFT122, IFT140, IFT172, IFT20, IFT22, IFT25, IFT27, IFT38, IFT43,
IFT46, IFT52, IFT57, IFT74, IFT80, IFT81, IFT88, IFTAP, IGBP1, IGDCC3, IGDCC4, IGF1, IGF1R, IGF2BP1, IGF2BP2, IGF2BP2-AS1, IGF2BP3, IGF2R, IGFBP2, IGFBP3, IGFBP4, IGFBP5, IGFBP6, IGFBP7, IGFBPL1,
IGFL3, IGFLR1, IGHMBP2, IGIP, IGSF10, IGSF11, IGSF21, IGSF3, IGSF6, IGSF8, IGSF9, IGSF9B, IK, IKBIP, IKBKB, IKBKE, IKBKG, IKZF1, IKZF2, IKZF4, IKZF5, IL10RA, IL10RB, IL11, IL11RA,
IL12A, IL12RB1, IL12RB2, IL13RA1, IL13RA2, IL15, IL15RA, IL17A, IL17B, IL17C, IL17D, IL17RA, IL17RB, IL17RC, IL17RD, IL17REL, IL18, IL18RAP, IL19, IL1A, IL1B, IL1R1, IL1RAP, IL1RAPL1, IL1RAPL2,
IL2, IL20, IL22, IL22RA1, IL22RA2, IL24, IL25, IL27RA, IL2RG, IL31, IL34, IL36A, IL36G, IL38, IL4, IL40, IL4I1, IL4R, IL5, IL5RA, IL6, IL6R, IL6ST, IL7, IL7R,
IL9, IL9R, ILDR2, ILF2, ILF3, ILK, ILKAP, ILRUN, IMMP1L, IMMP2L, IMMT, IMP3, IMP4, IMPA1, IMPA2, IMPACT, IMPDH1, IMPDH2, INA, INAFM1, INAVA, INCA1, INCENP, INF2, ING1,
ING2, ING3, ING4, ING5, INHA, INHBE, INIP, INKA1, INKA2, INO80, INO80B, INO80B-WBP1, INO80C, INO80D, INO80E, INPP1, INPP4A, INPP4B, INPP5A, INPP5B, INPP5D, INPP5E, INPP5F, INPP5J, INPP5K,
INPPL1, INSIG1, INSIG2, INSL4, INSM1, INSM2, INSRR, INSYN1, INSYN2B, INTS1, INTS10, INTS11, INTS12, INTS13, INTS15, INTS2, INTS3, INTS4, INTS5, INTS6, INTS6L, INTS7, INTS8, INTS9, INTU,
INVS, IP6K1, IP6K2, IP6K3, IPCEF1, IPMK, IPO11, IPO13, IPO4, IPO7, IPO8, IPO9, IPPK, IQCB1, IQCC, IQCE, IQCF5, IQCH, IQCJ, IQCJ-SCHIP1, IQCK, IQCN, IQGAP1, IQGAP2, IQGAP3,
IQSEC1, IQSEC2, IQSEC3, IQUB, IRAG1-AS1, IRAK1, IRAK1BP1, IRAK2, IRAK4, IREB2, IRF1, IRF2, IRF2BP1, IRF2BP2, IRF2BPL, IRF3, IRF4, IRF6, IRF7, IRF9, IRGM, IRGQ, IRS1, IRS2, IRS4,
IRX1, IRX2, IRX2-DT, IRX3, IRX5, IRX6, ISCA1, ISCA2, ISCU, ISG15, ISG20, ISG20L2, ISL1, ISL2, ISLR, ISLR2, ISM1, ISOC1, ISOC2, IST1, ISY1, ISY1-RAB43, ISYNA1, ITCH, ITFG1,
ITFG2, ITGA1, ITGA11, ITGA2, ITGA2B, ITGA3, ITGA4, ITGA5, ITGA6, ITGA7, ITGA8, ITGA9, ITGAM, ITGAV, ITGB1, ITGB1BP1, ITGB2, ITGB3, ITGB3BP, ITGB4, ITGB5, ITGB7, ITGB8, ITIH4, ITIH5,
ITK, ITM2A, ITM2B, ITM2C, ITPA, ITPK1, ITPK1-AS1, ITPKA, ITPKB, ITPKC, ITPR1, ITPR2, ITPR3, ITPRIP, ITPRIPL1, ITPRIPL2, ITSN1, ITSN2, IVD, IVNS1ABP, IWS1, IZUMO1, IZUMO1R, IZUMO2, IZUMO4,
JADE1, JADE2, JADE3, JAG1, JAG2, JAGN1, JAK1, JAK2, JAKMIP1, JAKMIP2, JAM2, JAM3, JARID2, JAZF1, JAZF1-AS1, JDP2, JHY, JKAMP, JMJD1C, JMJD4, JMJD6, JMJD7, JMJD7-PLA2G4B, JMJD8, JMY,
JOSD1, JOSD2, JPH1, JPH2, JPH3, JPH4, JPT1, JPT2, JPX, JRK, JRKL, JTB, JUN, JUNB, JUND, JUP, KAAG1, KANK1, KANK2, KANSL1L, KANSL2, KANSL3, KARS1, KAT2A, KAT2B,
KAT5, KAT6A, KAT6B, KAT7, KAT8, KATNA1, KATNAL1, KATNAL2, KATNB1, KATNBL1, KATNIP, KAZALD1, KAZN, KBTBD12, KBTBD2, KBTBD3, KBTBD4, KBTBD6, KBTBD7, KBTBD8, KCMF1, KCNA1, KCNA10, KCNA2, KCNA5,
KCNA7, KCNAB1, KCNAB2, KCNB1, KCNB2, KCNC2, KCNC3, KCNC4, KCND1, KCND2, KCND3, KCNE1, KCNE2, KCNE3, KCNE4, KCNE5, KCNF1, KCNG1, KCNG3, KCNH1, KCNH2, KCNH3, KCNH4, KCNH6, KCNH7,
KCNH8, KCNIP4, KCNJ1, KCNJ10, KCNJ11, KCNJ12, KCNJ15, KCNJ16, KCNJ18, KCNJ2, KCNJ3, KCNJ4, KCNJ5, KCNJ5-AS1, KCNJ6, KCNK1, KCNK10, KCNK12, KCNK13, KCNK15, KCNK16, KCNK5, KCNK6, KCNMA1, KCNMB1,
KCNMB2, KCNMB4, KCNN1, KCNN2, KCNN3, KCNN4, KCNQ1, KCNQ1OT1, KCNQ3, KCNQ4, KCNQ5, KCNRG, KCNS2, KCNS3, KCNT1, KCNT2, KCNV1, KCP, KCTD10, KCTD11, KCTD12, KCTD13, KCTD14, KCTD15, KCTD16,
KCTD17, KCTD18, KCTD19, KCTD2, KCTD20, KCTD21, KCTD3, KCTD4, KCTD5, KCTD6, KCTD7, KCTD8, KCTD9, KDELR1, KDELR2, KDELR3, KDF1, KDM1A, KDM1B, KDM2A, KDM2B, KDM3A, KDM3B, KDM4A, KDM4B,
KDM4C, KDM4D, KDM5A, KDM5B, KDM5C, KDM5D, KDM6A, KDM6B, KDM7A, KDM8, KDR, KDSR, KEAP1, KEL, KGD4, KHDC1, KHDC4, KHDRBS1, KHDRBS2, KHDRBS3, KHK, KHNYN, KHSRP, KIAA0040, KIAA0087,
KIAA0232, KIAA0319, KIAA0319L, KIAA0408, KIAA0513, KIAA0586, KIAA0753, KIAA0825, KIAA0930, KIAA1143, KIAA1191, KIAA1210, KIAA1328, KIAA1549, KIAA1549L, KIAA1586, KIAA1614, KIAA1755, KIAA1958, KIAA2013, KICS2, KIDINS220, KIF11, KIF12, KIF13A,
KIF13B, KIF14, KIF15, KIF16B, KIF17, KIF18A, KIF18B, KIF19, KIF1A, KIF1B, KIF1C, KIF20A, KIF20B, KIF21A, KIF21B, KIF22, KIF23, KIF24, KIF25, KIF26A, KIF26B, KIF27, KIF2A, KIF2C, KIF3A,
KIF3B, KIF3C, KIF4A, KIF5A, KIF5B, KIF5C, KIF6, KIF7, KIF9, KIFAP3, KIFBP, KIFC2, KIFC3, KIN, KIR3DX1, KIRREL1, KIRREL2, KIRREL3, KIRREL3-AS3, KISS1R, KIT, KITLG, KIZ, KL, KLC1,
KLC2, KLC3, KLC4, KLF1, KLF10, KLF11, KLF12, KLF13, KLF14, KLF15, KLF16, KLF17, KLF2, KLF3, KLF4, KLF5, KLF6, KLF7, KLF8, KLF9, KLHDC1, KLHDC10, KLHDC2, KLHDC3, KLHDC4,
KLHDC7A, KLHDC8A, KLHDC8B, KLHDC9, KLHL10, KLHL11, KLHL12, KLHL13, KLHL15, KLHL17, KLHL18, KLHL2, KLHL20, KLHL21, KLHL22, KLHL23, KLHL24, KLHL25, KLHL26, KLHL27, KLHL28, KLHL29, KLHL3, KLHL32, KLHL33,
KLHL35, KLHL36, KLHL38, KLHL4, KLHL40, KLHL41, KLHL42, KLHL5, KLHL7, KLHL8, KLHL9, KLK1, KLK13, KLK4, KLK8, KLKB1, KLLN, KMO, KMT2A, KMT2C, KMT2D, KMT2E, KNDC1, KNG1, KNL1,
KNOP1, KNSTRN, KNTC1, KPLCE, KPNA1, KPNA2, KPNA3, KPNA4, KPNA5, KPNA6, KPNB1, KPTN, KRABD1, KRABD3, KRABD4, KRAS, KRCC1, KREMEN1, KREMEN2, KRI1, KRIT1, KRR1, KRT10, KRT15, KRT18,
KRT18P55, KRT19, KRT2, KRT20, KRT23, KRT28, KRT3, KRT4, KRT74, KRT75, KRT78, KRT8, KRT84, KRT85, KRT86, KRTAP10-1, KRTAP10-10, KRTAP10-12, KRTAP10-2, KRTAP10-4, KRTAP10-5, KRTAP10-6, KRTAP10-7, KRTAP12-1, KRTAP12-2,
KRTAP12-3, KRTAP12-4, KRTAP19-5, KRTAP19-7, KRTAP19-8, KRTAP20-1, KRTAP20-2, KRTAP21-2, KRTAP21-3, KRTAP22-2, KRTAP23-1, KRTAP24-1, KRTAP25-1, KRTAP27-1, KRTAP5-5, KRTAP6-1, KRTAP6-3, KRTAP7-1, KRTCAP2, KRTCAP3, KSR1, KSR2, KTI12, KTN1, KTN1-AS1,
KXD1, KYAT1, KYAT3, L1CAM, L1TD1, L2HGDH, L3HYPDH, L3MBTL1, L3MBTL2, L3MBTL3, L3MBTL4, LACC1, LACRT, LACTB, LACTB2, LAD1, LAG3, LAGE3, LAMA1, LAMA3, LAMA4, LAMA5, LAMB1, LAMB2, LAMB3,
LAMB4, LAMC1, LAMC2, LAMP1, LAMP2, LAMP3, LAMP5, LAMTOR1, LAMTOR2, LAMTOR3, LAMTOR4, LAMTOR5, LANCL1, LANCL2, LANCL3, LAP3, LAPTM4A, LAPTM4B, LAPTM5, LARGE1, LARGE2, LARP1, LARP1B, LARP4, LARP6,
LARP7, LARS1, LARS2, LAS1L, LASP1, LATS1, LATS2, LAYN, LBH, LBR, LBX2, LCA5, LCA5L, LCAT, LCE2A, LCE3B, LCK, LCLAT1, LCMT1, LCMT2, LCN10, LCN12, LCN15, LCN2, LCN6,
LCN8, LCN9, LCNL1, LCOR, LCORL, LCP1, LCP2, LCTL, LDAH, LDB1, LDB2, LDHA, LDHAL6A, LDHB, LDHD, LDLR, LDLRAD1, LDLRAD2, LDLRAD3, LDLRAP1, LDOC1, LEF1, LEKR1, LEMD2, LEMD3,
LENEP, LENG1, LENG8, LENG9, LEO1, LEPR, LEPROT, LEPROTL1, LETM1, LETM2, LETMD1, LEUTX, LGALS1, LGALS12, LGALS14, LGALS3, LGALS3BP, LGALS8, LGALS8-AS1, LGALSL, LGI2, LGI3, LGI4, LGMN, LGR4,
LGR5, LGR6, LGSN, LHB, LHFPL2, LHFPL3, LHFPL4, LHFPL5, LHFPL6, LHPP, LHX1, LHX3, LHX4, LHX5, LHX6, LHX9, LIAS, LIAT1, LIF, LIFR, LIG1, LIG3, LIG4, LILRA1, LIMA1,
LIMCH1, LIMD1, LIMD2, LIME1, LIMK1, LIMK2, LIMS1, LIMS2, LIN28A, LIN28B, LIN37, LIN52, LIN54, LIN7A, LIN7B, LIN7C, LIN9, LINC00028, LINC00029, LINC00051, LINC00092, LINC00102, LINC00111, LINC00113, LINC00115,
LINC00160, LINC00161, LINC00173, LINC00184, LINC00189, LINC00200, LINC00221, LINC00222, LINC00235, LINC00239, LINC00240, LINC00244, LINC00265, LINC00273, LINC00299, LINC00304, LINC00307, LINC00308, LINC00309, LINC00310, LINC00312, LINC00317, LINC00323, LINC00324, LINC00336,
LINC00339, LINC00466, LINC00467, LINC00470, LINC00471, LINC00472, LINC00473, LINC00475, LINC00479, LINC00482, LINC00485, LINC00486, LINC00523, LINC00526, LINC00574, LINC00597, LINC00612, LINC00652, LINC00862, LINC01011, LINC01194, LINC01465, LINC01547, LINC01555, LINC01558,
LINC01587, LINC01588, LINC01599, LINC01618, LINC01816, LINC02389, LINC02393, LINC02693, LINC02716, LINC02872, LINC02875, LINC02880, LINC02897, LINC02902, LINC02908, LINC02913, LINC03033, LINC03040, LINC03042, LINC03147, LINGO1, LINGO3, LINS1, LIPA, LIPC,
LIPG, LIPT1, LIPT2, LIX1, LIX1L, LKAAEAR1, LLGL1, LLGL2, LLPH, LMAN1, LMAN2, LMAN2L, LMBR1, LMBR1L, LMBRD1, LMBRD2, LMCD1, LMF2, LMLN, LMNA, LMNB1, LMNB2, LMNTD2, LMO1, LMO2,
LMO3, LMO4, LMOD1, LMOD2, LMTK1, LMTK2, LMTK3, LMX1A, LNP1, LNPEP, LNPK, LNX1, LNX2, LOC100126784, LOC100128164, LOC100128176, LOC100128239, LOC100128398, LOC100128531, LOC100128682, LOC100129027, LOC100129034, LOC100129361, LOC100129518, LOC100129550,
LOC100129620, LOC100129917, LOC100129931, LOC100129935, LOC100130093, LOC100130417, LOC100130451, LOC100130691, LOC100130700, LOC100130880, LOC100130950, LOC100130987, LOC100130992, LOC100131047, LOC100131289, LOC100131347, LOC100131496, LOC100131564, LOC100131635, LOC100131655, LOC100131691, LOC100132111, LOC100132215, LOC100132352, LOC100132356,
LOC100132891, LOC100133091, LOC100133315, LOC100134368, LOC100192426, LOC100268168, LOC100270746, LOC100270804, LOC100271832, LOC100272217, LOC100287015, LOC100287036, LOC100287042, LOC100287944, LOC100288069, LOC100288181, LOC100288842, LOC100288846, LOC100288911, LOC100288974, LOC100289230, LOC100289361, LOC100289473, LOC100289495, LOC100289511,
LOC100289561, LOC100294362, LOC100335030, LOC100379224, LOC100499484, LOC100499489, LOC100500773, LOC100505474, LOC100505549, LOC100505622, LOC100505658, LOC100505666, LOC100505715, LOC100505795, LOC100506023, LOC100506071, LOC100506083, LOC100506085, LOC100506124, LOC100506172, LOC100506178, LOC100506207, LOC100506321, LOC100506368, LOC100506388,
LOC100506469, LOC100506472, LOC100506474, LOC100506548, LOC100506688, LOC100506713, LOC100506746, LOC100506804, LOC100506844, LOC100506990, LOC100507053, LOC100507091, LOC100507140, LOC100507156, LOC100507194, LOC100507217, LOC100507250, LOC100507346, LOC100507373, LOC100507377, LOC100507424, LOC100507462, LOC100507501, LOC100507557, LOC100507564,
LOC100507577, LOC100507634, LOC100630918, LOC100630923, LOC100652768, LOC113230, LOC143666, LOC145783, LOC145845, LOC146513, LOC148413, LOC148696, LOC148709, LOC149950, LOC150776, LOC151174, LOC153684, LOC153910, LOC155060, LOC158435, LOC1720, LOC200726, LOC220729, LOC255654, LOC256880,
LOC257396, LOC283194, LOC283332, LOC283335, LOC283693, LOC283710, LOC283731, LOC283856, LOC283914, LOC283922, LOC284009, LOC284023, LOC284080, LOC284395, LOC284648, LOC284798, LOC284837, LOC284865, LOC285484, LOC285593, LOC285768, LOC286059, LOC286189, LOC286190, LOC286238,
LOC286359, LOC286367, LOC338963, LOC339529, LOC339807, LOC339874, LOC339975, LOC340357, LOC344967, LOC374443, LOC375196, LOC388553, LOC389247, LOC389705, LOC389765, LOC389906, LOC391322, LOC392232, LOC399815, LOC400548, LOC400655, LOC400927, LOC400940, LOC400958, LOC401052,
LOC401177, LOC401463, LOC440028, LOC440434, LOC440600, LOC440700, LOC441204, LOC441242, LOC441455, LOC441601, LOC441666, LOC442497, LOC554206, LOC554223, LOC574538, LOC63930, LOC642236, LOC642361, LOC642846, LOC642852, LOC643339, LOC643387, LOC643542, LOC643623, LOC643770,
LOC643923, LOC644554, LOC644656, LOC644961, LOC645434, LOC645513, LOC646214, LOC646626, LOC646762, LOC646862, LOC646903, LOC646999, LOC647323, LOC648987, LOC652276, LOC653486, LOC653712, LOC727710, LOC727896, LOC728024, LOC728175, LOC728323, LOC728392, LOC728613, LOC728730,
LOC728739, LOC728743, LOC728752, LOC728819, LOC729506, LOC729603, LOC729609, LOC729950, LOC729970, LOC730101, LOC81691, LOC93622, LOH12CR2, LONP1, LONP2, LONRF1, LONRF2, LONRF3, LOX, LOXL1, LOXL2, LOXL3, LOXL4, LPAR1, LPAR2,
LPAR5, LPAR6, LPCAT1, LPCAT2, LPCAT3, LPCAT4, LPGAT1, LPIN1, LPIN2, LPIN3, LPL, LPP, LPP-AS2, LPXN, LRAT, LRATD1, LRATD2, LRBA, LRCH1, LRCH2, LRCH3, LRCH4, LRFN2, LRFN3, LRFN4,
LRFN5, LRG1, LRGUK, LRIF1, LRIG1, LRIG2, LRIG3, LRIT2, LRIT3, LRMDA, LRP1, LRP10, LRP11, LRP12, LRP1B, LRP2, LRP3, LRP4, LRP5, LRP6, LRP8, LRPAP1, LRPPRC, LRR1, LRRC1,
LRRC10B, LRRC14, LRRC15, LRRC17, LRRC2, LRRC20, LRRC23, LRRC24, LRRC25, LRRC26, LRRC27, LRRC28, LRRC3, LRRC32, LRRC34, LRRC36, LRRC37A3, LRRC37BP1, LRRC38, LRRC3B, LRRC3C, LRRC4, LRRC40, LRRC41, LRRC42,
LRRC43, LRRC45, LRRC46, LRRC47, LRRC49, LRRC4B, LRRC4C, LRRC52, LRRC55, LRRC56, LRRC57, LRRC58, LRRC59, LRRC61, LRRC69, LRRC7, LRRC71, LRRC73, LRRC74A, LRRC75A, LRRC75B, LRRC8A, LRRC8B, LRRC8C, LRRC8C-DT,
LRRC8D, LRRC8E, LRRCC1, LRRFIP2, LRRIQ1, LRRIQ3, LRRK1, LRRK2, LRRN2, LRRN4, LRRTM1, LRRTM3, LRRTM4, LRSAM1, LRTM2, LRTOMT, LRWD1, LSAMP, LSG1, LSM1, LSM10, LSM11, LSM12, LSM14A, LSM14B,
LSM3, LSM4, LSM5, LSM6, LSM7, LSMEM1, LSR, LSS, LTA4H, LTAP1, LTB4R, LTB4R2, LTBP1, LTBP2, LTBP3, LTBP4, LTBR, LTC4S, LTK, LTN1, LTO1, LTV1, LUC7L, LUC7L2, LUC7L3,
LURAP1, LURAP1L, LUZP1, LUZP2, LUZP6, LVRN, LXN, LY6E, LY6E-DT, LY6G6C, LY6S-AS1, LY75, LY75-CD302, LY86, LY96, LYAR, LYL1, LYN, LYNX1, LYPD1, LYPD3, LYPD4, LYPD6, LYPLA1, LYPLA2,
LYPLAL1, LYRM1, LYRM2, LYRM4, LYRM7, LYRM9, LYSMD1, LYSMD2, LYSMD3, LYSMD4, LYST, LYVE1, LYZ, LYZL4, LZIC, LZTFL1, LZTS2, M6PR, MAB21L1, MAB21L2, MACC1, MACF1, MACIR, MACROD1, MACROD2,
MACROH2A1, MAD1L1, MAD2L1, MAD2L1BP, MAD2L2, MADD, MAEA, MAF, MAF1, MAFA, MAFB, MAFF, MAFG, MAFG-AS1, MAFK, MAG, MAGEA12, MAGEA8, MAGEB3, MAGED1, MAGED2, MAGEE1, MAGEF1, MAGEH1, MAGEL2,
MAGI1, MAGI2, MAGI2-AS3, MAGI3, MAGIX, MAGOH, MAGOHB, MAGT1, MAIP1, MAJIN, MAK, MAK16, MAL2, MALAT1, MALL, MALSU1, MALT1, MAMDC2, MAML1, MAML2, MAML3, MAMLD1, MAMSTR, MAN1A1, MAN1A2,
MAN1B1, MAN1C1, MAN2A1, MAN2A2, MAN2B1, MAN2B2, MAN2C1, MANBA, MANBAL, MANEA, MANEAL, MANF, MANSC1, MANSC4, MAOA, MAP10, MAP1A, MAP1B, MAP1LC3B, MAP1LC3B2, MAP1LC3C, MAP1S, MAP2, MAP2K1, MAP2K2,
MAP2K3, MAP2K4, MAP2K5, MAP2K6, MAP2K7, MAP3K1, MAP3K10, MAP3K11, MAP3K12, MAP3K13, MAP3K14, MAP3K15, MAP3K21, MAP3K3, MAP3K4, MAP3K5, MAP3K6, MAP3K7, MAP3K7CL, MAP3K8, MAP3K9, MAP4, MAP4K1, MAP4K2, MAP4K3,
MAP4K4, MAP4K5, MAP6D1, MAP7, MAP7D1, MAP9, MAPDA, MAPK1, MAPK11, MAPK12, MAPK13, MAPK14, MAPK15, MAPK1IP1L, MAPK3, MAPK4, MAPK6, MAPK7, MAPK8, MAPK8IP1, MAPK8IP2, MAPK8IP3, MAPK9, MAPKAP1, MAPKAPK2,
MAPKAPK3, MAPKAPK5, MAPKAPK5-AS1, MAPKBP1, MAPRE1, MAPRE2, MAPRE3, MAPT, MARCHF1, MARCHF10, MARCHF11, MARCHF2, MARCHF3, MARCHF4, MARCHF5, MARCHF6, MARCHF7, MARCHF8, MARCHF9, MARCKS, MARCKSL1, MARF1, MARK1, MARK2, MARK3,
MARK4, MARS1, MARS2, MARVELD1, MARVELD2, MARVELD3, MAS1, MASP1, MAST1, MAST2, MAST3, MAST4, MASTL, MAT1A, MAT2A, MAT2B, MATCAP1, MATCAP2, MATK, MATN1, MATN2, MATN3, MATN4, MATR3, MAU2,
MAVS, MAX, MAZ, MB, MB21D2, MBD1, MBD2, MBD3, MBD4, MBD5, MBD6, MBIP, MBL1P, MBL2, MBLAC1, MBLAC2, MBNL1, MBNL2, MBNL3, MBOAT1, MBOAT2, MBOAT7, MBP, MBTD1, MBTPS1,
MBTPS2, MC1R, MC3R, MCAM, MCAT, MCC, MCCC1, MCCC2, MCCD1, MCEE, MCEMP1, MCF2, MCF2L, MCF2L-AS1, MCF2L2, MCFD2, MCHR2, MCIDAS, MCL1, MCM10, MCM2, MCM3, MCM3AP, MCM3AP-AS1, MCM4,
MCM5, MCM6, MCM7, MCM8, MCMBP, MCMDC2, MCOLN1, MCOLN2, MCOLN3, MCPH1, MCRIP1, MCRIP2, MCRS1, MCTP1, MCTP2, MCTS1, MCTS2, MCU, MCUB, MCUR1, MDC1, MDFI, MDFIC, MDGA1, MDGA2,
MDH1, MDH1B, MDH2, MDK, MDM2, MDM4, MDN1, MDP1, ME1, ME2, ME3, MEA1, MEAF6, MECOM, MECP2, MECR, MED1, MED10, MED11, MED12, MED12L, MED13, MED13L, MED14, MED15,
MED16, MED17, MED18, MED19, MED20, MED21, MED22, MED23, MED24, MED25, MED26, MED27, MED28, MED29, MED30, MED31, MED4, MED6, MED7, MED8, MED9, MEF2A, MEF2B, MEF2D, MEFV,
MEGF10, MEGF11, MEGF6, MEGF8, MEGF9, MEIG1, MEIOB, MEIS1, MEIS2, MEIS3, MELK, MELTF, MELTF-AS1, MEMO1, MEN1, MEOX2, MEP1B, MEPCE, MERTK, MESD, MESP1, MEST, MESTIT1, MET, METAP1,
METAP1D, METAP2, METRN, METRNL, METTL1, METTL13, METTL14, METTL15, METTL16, METTL17, METTL18, METTL21A, METTL22, METTL23, METTL25, METTL26, METTL2A, METTL2B, METTL3, METTL4, METTL5, METTL6, METTL8, METTL9, MEX3A,
MEX3B, MEX3C, MEX3D, MFAP1, MFAP2, MFAP3, MFAP3L, MFAP4, MFAP5, MFF, MFGE8, MFHAS1, MFN1, MFN2, MFNG, MFRP, MFSD1, MFSD11, MFSD12, MFSD2A, MFSD2B, MFSD6, MFSD6L, MFSD8, MGA,
MGAM, MGARP, MGAT1, MGAT2, MGAT3, MGAT4B, MGAT5B, MGC12916, MGC15885, MGC16025, MGC16275, MGC2889, MGC45800, MGC72080, MGLL, MGME1, MGRN1, MGST1, MGST2, MGST3, MIA, MIA-RAB4B, MIA2, MIA3, MIAT,
MIB1, MIB2, MICAL1, MICAL2, MICAL3, MICALL1, MICALL2, MICOS10, MICOS10-NBL1, MICOS13, MICU1, MICU2, MICU3, MID1, MID1IP1, MID2, MIDEAS, MIDN, MIEF1, MIEF2, MIEN1, MIER1, MIER2, MIER3, MIF,
MIF4GD, MIGA1, MIGA2, MIIP, MIMS1, MIMS2, MINAR1, MINDY1, MINDY2, MINDY3, MINDY4, MINK1, MINPP1, MIOS, MIP, MIPEP, MIPOL1, MIR101-1, MIR105-1, MIR106A, MIR106B, MIR10A, MIR1179, MIR1181, MIR1197,
MIR1204, MIR1205, MIR1207, MIR1208, MIR1224, MIR1227, MIR1228, MIR1236, MIR124-1, MIR124-2, MIR124-3, MIR1246, MIR1248, MIR1249, MIR1253, MIR1256, MIR1257, MIR1258, MIR125B1, MIR126, MIR1260A, MIR1260B, MIR1265, MIR127, MIR1277,
MIR1279, MIR128-1, MIR128-2, MIR1281, MIR1282, MIR1284, MIR129-1, MIR129-2, MIR1292, MIR1293, MIR1296, MIR1298, MIR1306, MIR1307, MIR130A, MIR130B, MIR132, MIR1322, MIR1324, MIR1343, MIR136, MIR137, MIR139, MIR141, MIR142,
MIR143, MIR144, MIR145, MIR1468, MIR1469, MIR146A, MIR146B, MIR1470, MIR147A, MIR148A, MIR148B, MIR149, MIR150, MIR152, MIR153-1, MIR153-2, MIR1538, MIR1539, MIR154, MIR17, MIR17HG, MIR181A1, MIR181A2HG, MIR181B1, MIR181C,
MIR181D, MIR182, MIR183, MIR184, MIR187, MIR18A, MIR18B, MIR1908, MIR190A, MIR191, MIR1910, MIR1914, MIR1915, MIR1915HG, MIR192, MIR193A, MIR193B, MIR194-2, MIR196A2, MIR196B, MIR197, MIR1976, MIR199B, MIR19A, MIR19B1,
MIR19B2, MIR200C, MIR202, MIR20A, MIR20B, MIR21, MIR210, MIR210HG, MIR2110, MIR2116, MIR212, MIR214, MIR216B, MIR22, MIR2276, MIR2277, MIR22HG, MIR23AHG, MIR24-2, MIR25, MIR2682, MIR26A2, MIR26B, MIR2861, MIR29A,
MIR29B1, MIR29B2, MIR29C, MIR301A, MIR301B, MIR302A, MIR302B, MIR302C, MIR302D, MIR30C1, MIR30E, MIR3120, MIR3121, MIR3122, MIR3123, MIR3124, MIR3125, MIR3126, MIR3128, MIR3131, MIR3136, MIR3143, MIR3147, MIR3150A, MIR3150B,
MIR3151, MIR3153, MIR3154, MIR3155A, MIR3155B, MIR3165, MIR3175, MIR3178, MIR3182, MIR3184, MIR3185, MIR3188, MIR3189, MIR3193, MIR3194, MIR3197, MIR3198-2, MIR3199-1, MIR3199-2, MIR31HG, MIR32, MIR320A, MIR320B1, MIR320B2, MIR320D1,
MIR323A, MIR324, MIR326, MIR329-1, MIR329-2, MIR330, MIR335, MIR33A, MIR33B, MIR345, MIR34A, MIR34B, MIR34C, MIR3529, MIR3610, MIR3613, MIR3614, MIR3615, MIR3616, MIR3618, MIR362, MIR3620, MIR3621, MIR3622A, MIR3622B,
MIR363, MIR3646, MIR3649, MIR3650, MIR3651, MIR3652, MIR3654, MIR3655, MIR3656, MIR365A, MIR365B, MIR3661, MIR3662, MIR3664, MIR3665, MIR3667HG, MIR367, MIR3671, MIR3677, MIR3678, MIR3684, MIR3691, MIR3692, MIR375, MIR377,
MIR378D1, MIR378D2, MIR378F, MIR380, MIR381, MIR3911, MIR3912, MIR3913-1, MIR3913-2, MIR3916, MIR3917, MIR3918, MIR3922, MIR3928, MIR3936, MIR3936HG, MIR3939, MIR3944, MIR3945, MIR3960, MIR3976, MIR3978, MIR409, MIR412, MIR423,
MIR424, MIR425, MIR4252, MIR4254, MIR4255, MIR4256, MIR4257, MIR4258, MIR4261, MIR4262, MIR4263, MIR4273, MIR4276, MIR4277, MIR4278, MIR4279, MIR4281, MIR4284, MIR4287, MIR4291, MIR4292, MIR4294, MIR4298, MIR4304, MIR4309,
MIR4310, MIR4311, MIR4313, MIR432, MIR4322, MIR4323, MIR4326, MIR4327, MIR4420, MIR4423, MIR4426, MIR4427, MIR4429, MIR4434, MIR4441, MIR4442, MIR4443, MIR4449, MIR4450, MIR4453, MIR4453HG, MIR4456, MIR4458, MIR4460, MIR4461,
MIR4462, MIR4466, MIR4468, MIR4469, MIR4470, MIR4472-2, MIR4479, MIR4482, MIR4486, MIR4488, MIR4491, MIR4492, MIR449C, MIR4500HG, MIR4505, MIR450A1, MIR450A2, MIR450B, MIR4513, MIR4514, MIR4515, MIR4518, MIR4519, MIR451A, MIR451B,
MIR4520-1, MIR4520-2, MIR4521, MIR4522, MIR4523, MIR4524A, MIR4526, MIR4529, MIR4530, MIR4531, MIR4536-1, MIR454, MIR4540, MIR455, MIR4633, MIR4638, MIR4639, MIR4645, MIR4646, MIR4647, MIR4648, MIR4649, MIR4651, MIR4654, MIR4657

Set: SAP30
Sin3A-associated protein, 30kDa. Histone acetylation plays a key role in the regulation of eukaryotic gene expression. Histone acetylation and deacetylation are catalyzed by multisubunit complexes. The protein encoded by this gene is a component of the histone deacetylase complex, which includes SIN3, SAP18, HDAC1, HDAC2, RbAp46, RbAp48, and other polypeptides. This complex is active in deacetylating core histone octamers, but inactive in deacetylating nucleosomal histones. A pseudogene of this gene is located on chromosome 3. [provided by RefSeq, Jul 2008] (NCBI Entrez Gene Database, 8819)
Link: http://www.ncbi.nlm.nih.gov/gene/8819
